Symphalangism with multiple anomalies of hands and feet
Homo sapiens, Enrichr library Rare Diseases GeneRIF ARCHS4 Predictions

Set type: genes associated with a disease
Resource: https://www.ncbi.nlm.nih.gov/gene/about-generif

Genes (200):
PLEKHG5, HECTD4, ZFHX4, KRT77, INSYN1, CTXN1, BPIFC, DCHS1, PALM, PRR12, ULK2, DAB2IP, B4GALNT4, DLG3, NYAP1, FGFR2, CELSR1, JPH4, TFAP4, INHBB, NOVA2, SLIT2, PERP, AHDC1, TENM4,
GNAO1, ZNF853, PTPRS, ARHGEF4, GAN, KIF1A, PNMA8A, OBSL1, EP400, WIZ, DMWD, EXOC6B, RCOR2, AUTS2, CEP170B, TP63, ADGRL2, KIF21A, ZFTA, NCKAP1, EFNB2, VANGL2, MTCL2, DSP, CTNNBIP1,
ABI2, PRRT2, CDC42BPB, RIMS4, SRGAP3, EPB41L1, PRR36, YLPM1, C14orf132, LLGL1, CACNG7, PLXNA3, MARK4, CHD7, ADGRB2, SYNGAP1, LMTK3, KIF1B, SHROOM3, CDH2, CSNK1E, ZC3H7B, AADACL2, IRS1, ATN1,
PTK7, RGS12, SDK2, PPP1R13B, B3GAT1, INPP5F, SEPTIN3, NOTCH3, KCNQ2, MAPKBP1, ZSCAN18, ENC1, RBFOX3, ATP9A, CACNA1D, PITPNM3, CAMSAP2, OLFM2, CNTNAP3B, EXTL3, AGAP1, CNOT12, SPTBN2, PLXNB1, HS6ST1,
AFDN, CDON, ADGRL1, PRRC2B, GDF7, DLG5, PDZD4, DPYSL3, SERPINB5, FOXL2, FLRT2, EPPK1, GPC1, DAG1, HOOK3, JAG2, CLIP3, DOC2B, SERPINB13, FAM168A, POU3F3, ZNF618, PKD1, SSBP3, RP11-24B13.2,
CACNA1A, RAI1, MYH10, EMILIN3, NLGN2, STOX2, FOXK1, CHST1, EPN2, HERC2, ZNF532, ARHGAP35, SRGAP1, ZNF704, COL4A6, NECTIN1, CACHD1, SMO, LMTK2, RERE, SBK1, CCDC8, ZNRF3, ZNF358, SAMD4B,
SDK1, DDR1, CELSR2, SKI, IGSF3, CADM4, SKIDA1, NAV2, SDC3, SLC22A17, EFS, PLXNA1, MAPK8IP1, ARHGEF17, TYRO3, TJP1, DSC3, ARVCF, DENND2B, APCDD1, PLCH2, NEO1, ARNT2, RBP1, MRTFB,
SPTAN1, KIAA1549, PPP1R13L, PTPRF, COL4A5, SHC3, CHST6, TENM3, APP, CCDC13, MPDZ, CTNND2, GPSM1, WASF3, PTGFRN, WNK2, NYNRIN, CDH3, ADAMTS7, EFNB1, IGFBP2, BCL9, STMN3, ZNF462, DYNLL2
